microRNA set: catenin complex (GO:0016342)
Species: Rattus norvegicus
Database: miEAA, GO Annotations indirect mature

microRNAs (1):
- rno-miR-200a-3p
